# RB1 (RB transcriptional corepressor 1) (part 3 of 3)

Organism: Homo sapiens
Source: TFLink, small- and large-scale evidence

Targets, continued:
RBM17 RBM19 RBM22 RBM23 RBM25 RBM26 RBM27 RBM28 RBM3 RBM33 RBM34 RBM38 RBM39 RBM4 RBM42 RBM43 RBM45 RBM47 RBM48 RBM4B RBM5 RBM6 RBM8A RBMS1 RBMX
RBMXL1 RBP5 RBPJ RBPJL RBSN RBX1 RC3H1 RC3H2 RCAN1 RCAN3 RCBTB1 RCBTB2 RCC1 RCC2 RCCD1 RCE1 RCHY1 RCL1 RCN1 RCN2 RCN3 RCOR1 RCOR3 RCSD1 RDH10
RDH11 RDH13 RDH14 RDH5 RDM1 RDX RECQL RECQL4 RECQL5 REEP2 REEP3 REEP4 REEP5 REEP6 REL RELA RELB RELL1 RELL2 RELN RELT REM2 REPIN1 REPS1 RER1
RERE RERG RERGL RESF1 REST RETREG2 RETREG3 REV1 REV3L REX1BD REXO1 REXO2 REXO4 REXO5 RFC1 RFC2 RFC3 RFC4 RFC5 RFESD RFFL RFK RFLNA RFNG RFT1
RFWD3 RFX1 RFX2 RFX3 RFX7 RFXANK RFXAP RGCC RGL1 RGL2 RGMB RGP1 RGS10 RGS12 RGS14 RGS19 RGS2 RGS20 RGS3 RGS5 RGS9 RGS9BP RHBDD1 RHBDD2 RHBDD3
RHBDF1 RHBDF2 RHBDL1 RHCE RHEB RHEBL1 RHOA RHOBTB2 RHOBTB3 RHOC RHOF RHOG RHOJ RHOQ RHOT1 RHOT2 RHOV RHPN1 RHPN2 RIBC1 RIBC2 RIC1 RIC8A RIC8B RIDA
RIF1 RILP RILPL1 RILPL2 RIMKLA RIMKLB RIMOC1 RIMS3 RIN1 RING1 RINL RINT1 RIOK1 RIOX1 RIPK1 RIPK2 RIPOR1 RIPOR3 RIT1 RLF RLIG1 RLIM RMC1 RMDN1 RMDN3
RMI1 RMI2 RMND1 RMND5B RNASE4 RNASEH1 RNASEH2A RNASEH2B RNASEH2C RNASEK RNASEK-C17orf49 RNASET2 RND1 RND2 RND3 RNF103 RNF11 RNF113A RNF114 RNF115 RNF121 RNF123 RNF126 RNF13 RNF130
RNF135 RNF138 RNF139 RNF14 RNF141 RNF144A RNF145 RNF149 RNF150 RNF151 RNF157 RNF166 RNF167 RNF168 RNF169 RNF170 RNF181 RNF182 RNF185 RNF187 RNF19A RNF19B RNF2 RNF20 RNF207
RNF208 RNF213 RNF214 RNF215 RNF220 RNF227 RNF24 RNF26 RNF31 RNF32 RNF34 RNF38 RNF4 RNF40 RNF41 RNF43 RNF44 RNF5 RNF6 RNF7 RNF8 RNFT1 RNFT2 RNGTT RNH1
RNMT RNPC3 RNPEP RNPS1 RO60 ROBO1 ROBO2 ROBO3 ROCK2 ROGDI ROM1 ROMO1 ROPN1L ROR1 ROR2 RP9 RPA1 RPA2 RPA3 RPAIN RPAP1 RPAP2 RPAP3 RPE RPF1
RPF2 RPGR RPGRIP1L RPH3AL RPIA RPL10A RPL11 RPL12 RPL13 RPL13A RPL14 RPL15 RPL17 RPL17-C18orf32 RPL18 RPL18A RPL19 RPL21 RPL22 RPL22L1 RPL23 RPL23A RPL24 RPL26 RPL27
RPL28 RPL29 RPL3 RPL30 RPL31 RPL32 RPL35 RPL35A RPL36 RPL36A RPL36A-HNRNPH2 RPL36AL RPL37 RPL38 RPL39 RPL39L RPL3L RPL4 RPL41 RPL5 RPL6 RPL7 RPL7A RPL7L1 RPL8
RPL9 RPLP0 RPLP1 RPLP2 RPN1 RPN2 RPP14 RPP21 RPP38 RPP40 RPRD1A RPRD1B RPRD2 RPRM RPRML RPS10 RPS10-NUDT3 RPS11 RPS12 RPS13 RPS14 RPS15 RPS15A RPS16 RPS17
RPS18 RPS19 RPS19BP1 RPS2 RPS20 RPS21 RPS23 RPS24 RPS25 RPS26 RPS27 RPS27A RPS29 RPS3 RPS3A RPS4X RPS6 RPS6KA1 RPS6KA2 RPS6KA3 RPS6KA4 RPS6KA5 RPS6KB1 RPS6KB2 RPS6KC1
RPS7 RPS8 RPS9 RPSA RPTOR RPUSD1 RPUSD2 RPUSD3 RPUSD4 RRAD RRAGA RRAGC RRAS RRAS2 RRBP1 RRM1 RRM2 RRM2B RRN3 RRP1 RRP12 RRP15 RRP1B RRP36 RRP7A
RRP8 RRP9 RRS1 RSAD1 RSAD2 RSBN1 RSBN1L RSF1 RSL1D1 RSPH1 RSPH14 RSPH3 RSPH6A RSPRY1 RSRC2 RSRP1 RSU1 RTCA RTCB RTEL1 RTEL1-TNFRSF6B RTF1 RTF2 RTKN2 RTL10
RTL5 RTL8A RTN2 RTN3 RTN4 RTN4IP1 RTN4R RTN4RL2 RTRAF RTTN RUBCN RUFY1 RUFY2 RUMY1 RUMY2 RUNDC1 RUNDC3B RUNX1 RUNX1T1 RUSC1 RUSC2 RUVBL1 RUVBL2 RWDD1 RWDD2B
RWDD3 RWDD4 RXRB RXYLT1 RYK RYR1 RYR3 S100A1 S100A10 S100A11 S100A2 S100A4 S100PBP S1PR2 S1PR5 SAAL1 SAC3D1 SACK1A SACK1D SACK1E SACK1G SACK1H SACM1L SACS SAE1
SAFB SAFB2 SALL1 SALL2 SAMD10 SAMD11 SAMD13 SAMD15 SAMD3 SAMD4A SAMD4B SAMD5 SAMD8 SAMHD1 SAMM50 SAMTOR SANBR SAP130 SAP18 SAP30 SAP30BP SAP30L SAPCD2 SAR1A SAR1B
SARAF SARNP SARS1 SARS2 SART1 SART3 SASH1 SASS6 SAT1 SAT2 SATB2 SAV1 SAXO1 SAXO2 SAXO5 SAXO6 SAYSD1 SBDS SBF1 SBF2 SBK1 SBNO1 SBNO2 SC5D SCAF1
SCAF11 SCAF4 SCAF8 SCAI SCAMP1 SCAMP2 SCAMP3 SCAMP4 SCAMP5 SCAND3 SCAP SCAPER SCARA3 SCARB1 SCARB2 SCARF2 SCD SCFD2 SCG3 SCHIP1 SCLT1 SCLY SCMH1 SCML1 SCML2
SCN1B SCN4B SCN5A SCN8A SCN9A SCNM1 SCNN1G SCO1 SCO2 SCOC SCRIB SCRN2 SCRT1 SCYL1 SCYL2 SCYL3 SDAD1 SDC1 SDC2 SDC3 SDC4 SDCBP SDCBP2 SDCCAG8 SDE2
SDF2 SDF2L1 SDF4 SDHA SDHAF1 SDHAF2 SDHAF3 SDHAF4 SDHB SDHC SDHD SDK1 SDK2 SDR39U1 SDSL SEC11A SEC11C SEC13 SEC14L1 SEC14L5 SEC16A SEC22A SEC22B SEC22C SEC23A
SEC23IP SEC24A SEC24B SEC24C SEC24D SEC31A SEC61A1 SEC61A2 SEC61B SEC61G SEC62 SEC63 SECISBP2 SEH1L SEL1L SELENBP1 SELENOF SELENOH SELENOI SELENOK SELENOS SELENOW SEM1 SEMA3A SEMA3B
SEMA3E SEMA3G SEMA4B SEMA4C SEMA4F SEMA4G SEMA5A SEMA5B SEMA6A SEMA6C SEMA7A SENP1 SENP2 SENP3 SENP3-EIF4A1 SENP5 SENP7 SENP8 SEPSECS SEPTIN1 SEPTIN10 SEPTIN11 SEPTIN2 SEPTIN4 SEPTIN5
SEPTIN7 SEPTIN8 SEPTIN9 SERAC1 SERBP1 SERGEF SERHL2 SERINC2 SERINC5 SERP1 SERPINB1 SERPINB6 SERPINB9 SERPINE1 SERPINE2 SERPINH1 SERPINI1 SERTAD1 SERTAD2 SERTAD3 SESN1 SESN2 SESN3 SESTD1 SET
SETD1A SETD1B SETD2 SETD3 SETD4 SETD5 SETD6 SETD7 SETD9 SETDB1 SETMAR SETX SEZ6 SEZ6L2 SF1 SF3A1 SF3A2 SF3A3 SF3B1 SF3B2 SF3B3 SF3B4 SF3B5 SF3B6 SFI1
SFMBT1 SFN SFPQ SFR1 SFSWAP SFT2D2 SFT2D3 SFTA2 SFTPD SFXN1 SFXN2 SFXN3 SFXN4 SFXN5 SGCZ SGF29 SGK1 SGK3 SGMS1 SGO1 SGO2 SGPL1 SGPP1 SGSH SGSM1
SGSM2 SGSM3 SGTA SGTB SH2B1 SH2B3 SH2D2A SH2D3A SH2D3C SH2D4B SH2D5 SH2D6 SH2D7 SH3BGR SH3BP1 SH3BP2 SH3BP4 SH3BP5L SH3GL1 SH3GL3 SH3GLB1 SH3GLB2 SH3RF1 SH3RF2 SH3RF3
SH3TC1 SH3YL1 SHANK2 SHARPIN SHB SHBG SHC1 SHC4 SHCBP1 SHF SHFL SHISA3 SHKBP1 SHLD1 SHLD2 SHLD3 SHMT1 SHMT2 SHOC2 SHPK SHPRH SHQ1 SHROOM1 SIAH1 SIAH2
SIGMAR1 SIK2 SIK3 SIKE1 SIL1 SIM1 SIMC1 SIN3A SIN3B SINHCAF SIPA1 SIPA1L1 SIPA1L3 SIRAL1 SIRAL2 SIRT1 SIRT2 SIRT3 SIRT5 SIRT6 SIRT7 SIVA1 SIX1 SIX4 SIX5
SKA1 SKA2 SKA3 SKAP2 SKI SKIC2 SKIC3 SKIC8 SKIDA1 SKIL SKOR2 SKP1 SKP2 SLAIN1 SLAIN2 SLBP SLC10A3 SLC10A7 SLC11A2 SLC12A2 SLC12A4 SLC12A6 SLC12A8 SLC12A9 SLC15A4
SLC16A1 SLC16A10 SLC16A13 SLC16A3 SLC16A4 SLC16A5 SLC16A6 SLC16A7 SLC17A5 SLC17A7 SLC19A1 SLC19A2 SLC1A1 SLC1A4 SLC1A5 SLC20A1 SLC20A2 SLC22A15 SLC22A23 SLC22A31 SLC22A4 SLC22A5 SLC24A1 SLC25A1 SLC25A10
SLC25A11 SLC25A12 SLC25A13 SLC25A14 SLC25A15 SLC25A16 SLC25A19 SLC25A21 SLC25A22 SLC25A23 SLC25A25 SLC25A26 SLC25A28 SLC25A29 SLC25A3 SLC25A32 SLC25A33 SLC25A35 SLC25A36 SLC25A38 SLC25A39 SLC25A4 SLC25A40 SLC25A42 SLC25A44
SLC25A45 SLC25A46 SLC25A5 SLC25A51 SLC25A53 SLC25A6 SLC26A11 SLC26A5 SLC26A6 SLC27A1 SLC27A3 SLC27A4 SLC27A5 SLC29A1 SLC29A3 SLC2A1 SLC2A11 SLC2A13 SLC2A14 SLC2A4 SLC2A4RG SLC2A5 SLC2A6 SLC2A8 SLC2A9
SLC30A1 SLC30A4 SLC30A5 SLC30A6 SLC30A7 SLC30A9 SLC31A1 SLC31A2 SLC33A1 SLC33A2 SLC35A1 SLC35A3 SLC35A4 SLC35A5 SLC35B2 SLC35B3 SLC35B4 SLC35C1 SLC35D2 SLC35D4 SLC35E1 SLC35E2A SLC35E4 SLC35F2 SLC35F3
SLC35F5 SLC35F6 SLC35G1 SLC35H1 SLC36A1 SLC36A4 SLC37A3 SLC38A1 SLC38A10 SLC38A12 SLC38A2 SLC38A6 SLC38A7 SLC38A9 SLC39A1 SLC39A11 SLC39A13 SLC39A14 SLC39A3 SLC39A6 SLC39A7 SLC39A8 SLC39A9 SLC3A2 SLC40A1
SLC41A1 SLC41A3 SLC43A1 SLC43A2 SLC43A3 SLC44A1 SLC44A2 SLC45A1 SLC45A3 SLC45A4 SLC46A1 SLC48A1 SLC49A4 SLC4A1AP SLC4A2 SLC4A7 SLC4A8 SLC50A1 SLC52A2 SLC5A3 SLC5A6 SLC60A1 SLC66A1 SLC66A3 SLC67A1
SLC67A2 SLC68A1 SLC6A13 SLC6A15 SLC6A17 SLC6A19 SLC6A6 SLC6A9 SLC71A1 SLC71A2 SLC71A3P SLC75A1 SLC7A1 SLC7A5 SLC7A6 SLC7A6OS SLC7A7 SLC8A2 SLC9A1 SLC9A5 SLC9A6 SLC9A8 SLC9B1 SLC9B2 SLC9D1
SLCO3A1 SLCO4A1 SLF1 SLF2 SLFN11 SLFN12 SLFN13 SLFN5 SLIRP SLIRP-OT1 SLK SLMAP SLTM SLU7 SLX4 SLX4IP SLX9 SMAD2 SMAD3 SMAD4 SMAD5 SMAD6 SMAD7 SMAGP SMAP1
SMAP2 SMARCA2 SMARCA4 SMARCA5 SMARCAD1 SMARCAL1 SMARCC1 SMARCC2 SMARCD1 SMARCD2 SMARCD3 SMARCE1 SMC1A SMC1B SMC2 SMC3 SMC4 SMC5 SMC6 SMCHD1 SMCO4 SMCR8 SMG1 SMG5 SMG6
SMG7 SMG8 SMG9 SMIM1 SMIM10 SMIM10L1 SMIM12 SMIM13 SMIM14 SMIM15 SMIM19 SMIM20 SMIM26 SMIM29 SMIM30 SMIM5 SMIM7 SMIM8 SMKR1 SMPD1 SMPD2 SMPD3 SMPD4 SMTN SMU1
SMUG1 SMURF1 SMURF2 SMYD2 SMYD3 SMYD4 SMYD5 SNAI1 SNAI2 SNAP23 SNAP25 SNAP29 SNAP47 SNAPC2 SNAPC3 SNAPC4 SNAPC5 SNAPIN SNCB SND1 SNED1 SNF8 SNIP1 SNN SNORC
SNRK SNRNP200 SNRNP25 SNRNP35 SNRNP40 SNRNP48 SNRNP70 SNRPA SNRPA1 SNRPB SNRPC SNRPD1 SNRPD2 SNRPD3 SNRPE SNRPF SNRPG SNTA1 SNTB2 SNTN SNU13 SNX1 SNX10 SNX11 SNX12
SNX13 SNX14 SNX15 SNX16 SNX17 SNX18 SNX19 SNX21 SNX22 SNX24 SNX25 SNX27 SNX3 SNX30 SNX33 SNX5 SNX8 SNX9 SOAT1 SOCS1 SOCS2 SOCS3 SOCS4 SOCS5 SOCS7
SOD1 SOD2 SON SORBS1 SORBS3 SORCS2 SORD SORT1 SOS1 SOS2 SOST SOWAHC SOX12 SOX13 SOX18 SOX30 SOX6 SOX7 SP1 SP110 SP140L SP2 SP3 SP4 SP5
SP7 SP8 SPAAR SPACA6 SPACA9 SPACDR SPAG1 SPAG16 SPAG17 SPAG4 SPAG5 SPAG7 SPAG8 SPAG9 SPARC SPART SPAST SPATA1 SPATA13 SPATA2 SPATA20 SPATA24 SPATA2L SPATA33 SPATA4
SPATA6 SPATC1L SPATS2 SPC24 SPC25 SPCS1 SPCS2 SPCS3 SPDYC SPECC1 SPECC1L SPEF1 SPEF2 SPEG SPEN SPESP1 SPG11 SPG21 SPG7 SPHK1 SPHK2 SPICE1 SPIDR SPIN1 SPINK13
SPINT1 SPIRE1 SPIRE2 SPNS1 SPOCD1 SPOCK1 SPON2 SPOP SPOPL SPOUT1 SPPL2A SPPL2B SPPL3 SPR SPRED1 SPRED2 SPRED3 SPRING SPRTN SPRY4 SPRYD3 SPRYD4 SPRYD7 SPSB1 SPSB2
SPSB3 SPSB4 SPTAN1 SPTB SPTBN1 SPTBN4 SPTBN5 SPTLC1 SPTLC2 SPTY2D1 SQLE SQOR SQSTM1 SRBD1 SRC SRCAP SRCIN1 SRD5A1 SRD5A3 SREBF1 SREBF2 SREK1 SREK1IP1 SRF SRGAP1
SRGAP2 SRGAP2C SRGAP3 SRI SRM SRP14 SRP19 SRP54 SRP68 SRP72 SRP9 SRPK1 SRPRA SRPRB SRPX2 SRR SRRD SRRM1 SRRM2 SRRM3 SRRM4 SRRM5 SRRT SRSF1 SRSF10
SRSF11 SRSF2 SRSF3 SRSF4 SRSF5 SRSF6 SRSF7 SRSF8 SRSF9 SRXN1 SS18 SS18L1 SS18L2 SSB SSBP1 SSBP2 SSBP3 SSBP4 SSC4D SSC5D SSH1 SSNA1 SSR1 SSR3 SSRP1
SSTR5 SSU72 ST13 ST20 ST3GAL1 ST3GAL2 ST3GAL3 ST3GAL4 ST3GAL5 ST3GAL6 ST6GAL1 ST6GALNAC2 ST6GALNAC4 ST6GALNAC6 ST7 ST7L ST8SIA6 STAB1 STAG1 STAG2 STAG3 STAM STAM2 STAMBP STAMBPL1
STAP2 STAR STARD10 STARD3 STARD3NL STARD5 STARD6 STARD7 STARD8 STARD9 STAT1 STAT2 STAT3 STAT5B STAU1 STAU2 STC2 STEAP1 STEAP1B STEAP2 STEAP3 STIL STIM1 STIM2 STIMATE
STIMATE-MUSTN1 STIP1 STK10 STK11IP STK16 STK17A STK24 STK25 STK26 STK3 STK32B STK32C STK33 STK35 STK36 STK38 STK4 STK40 STKLD1 STMN1 STMN3 STMP1 STN1 STOM STOML1
STOML2 STPG1 STPG2 STRADA STRADB STRAP STRIP2 STRN STRN3 STRN4 STT3A STT3B STUB1 STUM STX10 STX11 STX12 STX16 STX16-NPEPL1 STX17 STX18 STX1A STX2 STX3 STX4
STX5 STXBP1 STXBP2 STXBP3 STXBP5 STXBP5L STXBP6 STYK1 STYX STYXL1 SUB1 SUCLA2 SUCLG1 SUCLG2 SUDS3 SUFU SUGCT SUGP1 SUGT1 SULF2 SULT6B1 SUMF1 SUMO1 SUMO2 SUMO3
SUN1 SUN2 SUPT16H SUPT20H SUPT4H1 SUPT5H SUPT6H SUPT7L SUPV3L1 SURF1 SURF4 SURF6 SUV39H2 SUZ12 SVBP SVIL SVIP SVOP SWSAP1 SWT1 SYAP1 SYBU SYCE2 SYCE3 SYCP2
SYCP2L SYDE1 SYDE2 SYF2 SYK SYMPK SYN1 SYN3 SYNC SYNCRIP SYNE1 SYNE2 SYNGAP1 SYNGR2 SYNGR3 SYNGR4 SYNJ1 SYNJ2 SYNJ2BP SYNJ2BP-COX16 SYNM SYNPO SYNPO2 SYNRG SYP
SYPL2 SYS1 SYS1-DBNDD2 SYT10 SYT17 SYT3 SYT5 SYT7 SYTL1 SYTL2 SYVN1 SZRD1 SZT2 TAB1 TAB2 TACC1 TACC2 TACC3 TACO1 TADA1 TADA2B TAF10 TAF11 TAF12 TAF13
TAF15 TAF1A TAF1B TAF1C TAF1D TAF2 TAF3 TAF4 TAF4B TAF5 TAF5L TAF6 TAF6L TAF8 TAF9 TAF9B TAFA2 TAFA3 TAFAZZIN TAGLN2 TAL1 TALDO1 TAMM41 TANGO2 TANGO6
TANK TAOK1 TAOK2 TAOK3 TAP1 TAP2 TAPT1 TARBP1 TARBP2 TARDBP TARS1 TARS2 TAS1R1 TAS2R1 TAS2R14 TASOR TASOR2 TASP1 TATDN1 TATDN2 TATDN3 TAX1BP1 TBC1D1 TBC1D10A TBC1D10B
TBC1D10C TBC1D13 TBC1D14 TBC1D15 TBC1D16 TBC1D17 TBC1D19 TBC1D2 TBC1D22A TBC1D22B TBC1D23 TBC1D24 TBC1D25 TBC1D2B TBC1D30 TBC1D31 TBC1D4 TBC1D5 TBC1D7 TBC1D8 TBC1D8B TBC1D9 TBC1D9B TBCA TBCB
TBCC TBCCD1 TBCD TBCE TBCEL TBK1 TBKBP1 TBL1X TBL1XR1 TBL2 TBL3 TBP TBPL1 TBR1 TBX1 TBX10 TBX2 TBX3 TBX4 TBX5 TBX6 TBXA2R TBXAS1 TCAF1 TCAIM
TCEA1 TCEA2 TCEAL8 TCEAL9 TCEANC TCEANC2 TCERG1 TCF12 TCF19 TCF24 TCF25 TCF3 TCF4 TCF7 TCF7L1 TCFL5 TCHP TCIRG1 TCOF1 TCP1 TCP11L1 TCP11L2 TCTA TCTN2 TCTN3
TDG TDO2 TDP1 TDP2 TDRD3 TDRD7 TDRKH TDRP TEAD1 TEAD2 TEAD3 TEAD4 TEC TECPR1 TECPR2 TECR TEDC1 TEDC2 TEF TEFM TEKT3 TELO2 TEN1 TENM3 TENT2
TENT4A TENT4B TENT5A TENT5B TENT5C TEPSIN TERF1 TERF2 TERF2IP TES TESC TESK1 TESK2 TESMIN TET1 TET3 TEX10 TEX14 TEX15 TEX2 TEX22 TEX261 TEX264 TEX30 TEX38
TEX9 TFAP2A TFAP4 TFB1M TFB2M TFCP2 TFDP1 TFDP2 TFE3 TFEB TFG TFIP11 TFPI2 TFPT TFR2 TFRC TGDS TGFA TGFB1 TGFB1I1 TGFB2 TGFB3 TGFBI TGFBR1 TGFBR2
TGFBR3 TGFBR3L TGIF1 TGIF2 TGIF2-RAB5IF TGOLN2 TGS1 THADA THAP1 THAP10 THAP11 THAP12 THAP2 THAP3 THAP4 THAP5 THAP6 THAP7 THAP8 THAP9 THBD THBS1 THBS3 THBS4 THEM4
THEM6 THG1L THOC1 THOC3 THOC5 THOC6 THOC7 THOP1 THRA THRAP3 THRSP THSD4 THSD8 THTPA THUMPD1 THUMPD2 THUMPD3 THY1 THYN1 TIAL1 TIAM1 TICAM1 TICAM2 TICRR TIFA
TIGAR TIGD1 TIGD2 TIGD3 TIGD4 TIGD5 TIGD7 TIMCC TIMELESS TIMM10 TIMM10B TIMM13 TIMM17A TIMM17B TIMM21 TIMM22 TIMM23 TIMM23B TIMM29 TIMM44 TIMM50 TIMM8A TIMM8B TIMM9 TIMMDC1
TIMP1 TIMP2 TINCR TINF2 TIPARP TIPE1 TIPE2 TIPIN TIPRL TIRAP TJAP1 TJP1 TJP2 TJP3 TK1 TK2 TKFC TKT TLCD1 TLCD2 TLCD3A TLCD3B TLCD5 TLDC2 TLE1
TLE2 TLE3 TLE4 TLE5 TLE6 TLK1 TLK2 TLL2 TLN1 TLN2 TLNRD1 TM2D1 TM2D2 TM2D3 TM4SF1 TM4SF19 TM6SF1 TM7SF2 TM7SF3 TM9SF1 TM9SF2 TM9SF3 TM9SF4 TMA16 TMA7
TMBIM1 TMBIM4 TMBIM6 TMC1 TMC7 TMC8 TMCC1 TMCC2 TMCO1 TMCO4 TMCO5A TMCO6 TMED1 TMED10 TMED2 TMED3 TMED4 TMED5 TMED7 TMED8 TMED9 TMEFF2 TMEM101 TMEM102 TMEM105
TMEM106A TMEM106C TMEM107 TMEM109 TMEM11 TMEM115 TMEM116 TMEM117 TMEM120A TMEM120B TMEM121 TMEM121B TMEM123 TMEM126B TMEM127 TMEM128 TMEM129 TMEM131 TMEM131L TMEM132B TMEM134 TMEM135 TMEM138 TMEM141 TMEM143
TMEM144 TMEM145 TMEM147 TMEM14A TMEM14B TMEM14C TMEM150A TMEM154 TMEM160 TMEM161A TMEM161B TMEM164 TMEM165 TMEM167A TMEM167B TMEM168 TMEM170A TMEM170B TMEM175 TMEM176B TMEM177 TMEM179 TMEM179B TMEM18 TMEM181
TMEM182 TMEM183A TMEM184A TMEM184B TMEM184C TMEM185B TMEM186 TMEM187 TMEM191C TMEM198 TMEM200A TMEM200B TMEM201 TMEM203 TMEM205 TMEM208 TMEM209 TMEM214 TMEM217 TMEM218 TMEM219 TMEM220 TMEM221 TMEM222 TMEM223
TMEM230 TMEM231 TMEM234 TMEM237 TMEM238 TMEM242 TMEM243 TMEM245 TMEM248 TMEM25 TMEM250 TMEM253 TMEM254 TMEM255B TMEM256 TMEM256-PLSCR3 TMEM258 TMEM259 TMEM260 TMEM263 TMEM266 TMEM267 TMEM268 TMEM272 TMEM33
TMEM35B TMEM38A TMEM38B TMEM39A TMEM39B TMEM41A TMEM41B TMEM43 TMEM44 TMEM45A TMEM47 TMEM50A TMEM50B TMEM51 TMEM52 TMEM53 TMEM54 TMEM59 TMEM60 TMEM62 TMEM63A TMEM63B TMEM64 TMEM65 TMEM67
TMEM68 TMEM69 TMEM70 TMEM71 TMEM79 TMEM80 TMEM82 TMEM87A TMEM87B TMEM9 TMEM91 TMEM94 TMEM97 TMEM98 TMEM9B TMF1 TMOD2 TMOD3 TMPO TMPPE TMSB10 TMSB15A TMSB15B TMT1B TMTC1
TMTC3 TMTC4 TMUB1 TMUB2 TMX1 TMX2 TMX3 TMX4 TNF TNFAIP1 TNFAIP2 TNFAIP3 TNFAIP8 TNFRSF10B TNFRSF12A TNFRSF13C TNFRSF14 TNFRSF19 TNFRSF1A TNFRSF1B TNFRSF21 TNFRSF8 TNFSF12 TNFSF13B TNFSF9
TNIP1 TNIP2 TNK2 TNKS TNKS2 TNNC2 TNNI2 TNNI3 TNNI3K TNNT1 TNNT2 TNPO2 TNPO3 TNRC18 TNRC6A TNRC6B TNRC6C TNS1 TNS2 TNS3 TOB1 TOB2 TOE1 TOGARAM1 TOLLIP
TOM1 TOM1L1 TOM1L2 TOMM20 TOMM20L TOMM22 TOMM34 TOMM40 TOMM40L TOMM5 TOMM6 TOMM7 TOMM70 TONSL TOP1 TOP1MT TOP2A TOP3A TOP3B TOP6BL TOPBP1 TOR1A TOR1AIP1 TOR1AIP2 TOR1B
TOR2A TOR3A TOR4A TOX4 TP53 TP53BP1 TP53BP2 TP53I13 TP53I3 TP53INP1 TP53INP2 TP53RK TP53TG5 TP73 TPBG TPCN1 TPCN2 TPD52 TPD52L1 TPD52L2 TPGS1 TPGS2 TPI1 TPM1 TPM2
TPM3 TPM4 TPMT TPP1 TPP2 TPPP3 TPR TPRA1 TPRG1 TPRG1L TPRKB TPRN TPST1 TPST2 TPT1 TPX2 TRA2A TRA2B TRABD2A TRABD2B TRAC TRADD TRAF2 TRAF3IP2 TRAF4
TRAF6 TRAF7 TRAFD1 TRAIP TRAJ10 TRAJ7 TRAK1 TRAK2 TRAM1 TRAM2 TRAP1 TRAPPC1 TRAPPC10 TRAPPC11 TRAPPC12 TRAPPC13 TRAPPC14 TRAPPC2 TRAPPC2B TRAPPC2L TRAPPC3 TRAPPC4 TRAPPC5 TRAPPC6A TRAPPC6B
TRAPPC9 TRAV13-2 TRDMT1 TREX1 TREX2 TRGV3 TRIAP1 TRIB1 TRIB2 TRIB3 TRIM11 TRIM13 TRIM15 TRIM16 TRIM16L TRIM17 TRIM21 TRIM23 TRIM24 TRIM25 TRIM26 TRIM27 TRIM28 TRIM3 TRIM32
TRIM33 TRIM35 TRIM36 TRIM37 TRIM39 TRIM4 TRIM41 TRIM44 TRIM45 TRIM46 TRIM47 TRIM5 TRIM52 TRIM56 TRIM59 TRIM62 TRIM65 TRIM66 TRIM68 TRIM7 TRIM71 TRIM8 TRIM9 TRIO TRIOBP
TRIP10 TRIP11 TRIP12 TRIP13 TRIP4 TRIQK TRIR TRIT1 TRMO TRMT1 TRMT10A TRMT10C TRMT11 TRMT112 TRMT13 TRMT1L TRMT2A TRMT44 TRMT5 TRMT6 TRMT61B TRMU TRNAU1AP TRNP1 TRNT1
TROAP TRPA1 TRPC1 TRPC3 TRPC4AP TRPC6 TRPM3 TRPM4 TRPM6 TRPM7 TRPT1 TRPV3 TRUB2 TSACC TSC1 TSC2 TSC22D1 TSC22D3 TSC22D4 TSEN15 TSEN2 TSEN34 TSEN54 TSG101 TSGA10
TSHR TSHZ1 TSKU TSLIG1 TSLIG2 TSLIG3A TSLIG3B TSLIG3C TSN TSNARE1 TSNAX TSNAX-DISC1 TSNAXIP1 TSPAN10 TSPAN12 TSPAN14 TSPAN17 TSPAN18 TSPAN3 TSPAN31 TSPAN33 TSPAN4 TSPAN5 TSPAN9 TSPOAP1
TSPYL1 TSPYL2 TSR1 TSR2 TSR3 TSSC4 TSSK3 TSSK6 TST TSTD2 TTBK2 TTC12 TTC13 TTC14 TTC16 TTC17 TTC19 TTC21A TTC21B TTC23 TTC23L TTC27 TTC28 TTC3 TTC31
TTC32 TTC33 TTC34 TTC38 TTC39A TTC39B TTC4 TTC5 TTC6 TTC7A TTC9 TTC9B TTC9C TTF1 TTF2 TTI1 TTK TTL TTLL1 TTLL11 TTLL12 TTLL13 TTLL4 TTLL5 TTLL6
TTLL7 TTLL9 TTPAL TTYH2 TTYH3 TUBA1B TUBA1C TUBA4A TUBA8 TUBB TUBB2A TUBB2B TUBB3 TUBB4A TUBB4B TUBB6 TUBB8 TUBD1 TUBE1 TUBG1 TUBG2 TUBGCP2 TUBGCP3 TUBGCP4 TUBGCP5
TUBGCP6 TUFM TUFT1 TULP2 TULP3 TULP4 TUSC1 TUSC2 TUSC3 TUT1 TUT4 TUT7 TVP23B TWF1 TWF2 TWNK TWSG1 TXLNA TXLNG TXN TXN2 TXNDC11 TXNDC12 TXNDC15 TXNDC16
TXNDC5 TXNDC9 TXNIP TXNL1 TXNL4A TXNL4B TXNRD1 TXNRD2 TYK2 TYMP TYMS TYRO3 TYROBP TYW1 TYW1B TYW3 TYW5 TZMP1 U2AF1L4 U2AF2 U2SURP UACA UAP1 UAP1L1 UBA1
UBA2 UBA5 UBA52 UBAC1 UBAC2 UBALD1 UBAP1 UBAP2 UBAP2L UBASH3B UBB UBC UBE2A UBE2B UBE2C UBE2D2 UBE2D3 UBE2D4 UBE2E1 UBE2E2 UBE2E3 UBE2F UBE2F-SCLY UBE2G2 UBE2H
UBE2I UBE2J2 UBE2L3 UBE2L5 UBE2L6 UBE2M UBE2N UBE2O UBE2Q1 UBE2Q2 UBE2R2 UBE2S UBE2T UBE2V1 UBE2V2 UBE2W UBE2Z UBE3A UBE3B UBE3C UBE3D UBE4A UBE4B UBFD1 UBIAD1
UBL3 UBL4A UBL5 UBL7 UBN1 UBN2 UBP1 UBQLN1 UBQLN4 UBR2 UBR3 UBR4 UBR5 UBR7 UBTD1 UBTF UBXN1 UBXN10 UBXN11 UBXN2A UBXN2B UBXN4 UBXN6 UBXN7 UBXN8
UCHL3 UCHL5 UCK1 UCKL1 UCP2 UEVLD UFC1 UFD1 UFM1 UFSP1 UFSP2 UGCG UGDH UGGT1 UGGT2 UGP2 UGT8 UHMK1 UHRF1 UHRF2 UIMC1 ULBP1 ULBP2 ULBP3 ULK1
ULK3 ULK4 UMAD1 UMPS UNC119B UNC13A UNC13B UNC13D UNC45A UNC50 UNC5B UNC5CL UNC79 UNC93B1 UNG UNK UNKL UPF1 UPF2 UPF3A UPF3B UPP1 UPP2 UQCC1 UQCC2
UQCC3 UQCC4 UQCC6 UQCR10 UQCR11 UQCRB UQCRC1 UQCRC2 UQCRH UQCRQ URB1 URB2 URGCP URGCP-MRPS24 URI1 URM1 UROD UROS USB1 USE1 USF1 USF2 USF3 USH1G USHBP1
USO1 USP1 USP10 USP11 USP12 USP13 USP14 USP15 USP2 USP20 USP21 USP22 USP24 USP25 USP27X USP28 USP3 USP30 USP31 USP32 USP33 USP34 USP35 USP36 USP37
USP38 USP39 USP4 USP40 USP42 USP44 USP45 USP46 USP48 USP49 USP53 USP54 USP6NL USP7 USP8 USP9X USPL1 UST UTP11 UTP14A UTP15 UTP18 UTP20 UTP23 UTP25
UTP3 UTP4 UTP6 UTS2B UVRAG UVSSA UXS1 UXT VAC14 VAMP2 VAMP3 VAMP4 VAMP7 VAMP8 VANGL2 VAPA VAPB VARS1 VARS2 VASH1 VASH2 VASN VASP VAV2 VAX2
VCAN VCF1 VCF2 VCP VCPIP1 VCPKMT VDAC1 VDAC2 VDAC3 VEGFA VEGFB VEPH1 VEZF1 VEZT VGF VGLL4 VHL VIM VIPAS39 VIPR1 VIRMA VKORC1 VMA12 VMA21 VMA22
VMAC VMP1 VOPP1 VPS11 VPS13A VPS13B VPS13C VPS13D VPS16 VPS18 VPS25 VPS26A VPS26B VPS26C VPS28 VPS29 VPS33A VPS33B VPS35 VPS35L VPS36 VPS37A VPS37B VPS37C VPS37D
VPS39 VPS41 VPS45 VPS4A VPS4B VPS50 VPS51 VPS52 VPS53 VPS54 VPS72 VPS8 VPS9D1 VRK1 VRK3 VRTN VSIG10 VSIG10L VSIR VSTM4 VTA1 VTCN1 VTI1A VTI1B VWA1
VWA3B VWA5B2 VWA7 VWA8 VXN WAC WAPL WARS1 WARS2 WAS WASF1 WASF2 WASHC2A WASHC3 WASHC4 WASHC5 WASL WBP11 WBP1L WBP2 WBP4 WDCP WDFY1 WDFY2 WDFY3
WDHD1 WDPCP WDR1 WDR11 WDR12 WDR18 WDR19 WDR24 WDR25 WDR26 WDR27 WDR3 WDR31 WDR33 WDR36 WDR37 WDR38 WDR4 WDR41 WDR43 WDR44 WDR45 WDR45B WDR46 WDR47
WDR48 WDR5 WDR53 WDR54 WDR59 WDR6 WDR62 WDR7 WDR70 WDR73 WDR74 WDR75 WDR76 WDR81 WDR82 WDR83 WDR83OS WDR87 WDR89 WDR90 WDR91 WDR93 WDSUB1 WDTC1 WEE1
WFDC3 WFS1 WHAMM WHR1 WHRN WIPF2 WIPI1 WIPI2 WIZ WLS WNK1 WNK2 WNT1 WNT10A WNT2B WNT5B WNT7B WRAP53 WRAP73 WRN WRNIP1 WSB1 WSB2 WT1 WTAP
WWC2 WWC3 WWOX WWP1 WWTR1 XAB2 XBP1 XDH XIAP XKR9 XPA XPC XPNPEP1 XPNPEP3 XPO1 XPO4 XPO5 XPO6 XPOT XRCC1 XRCC2 XRCC3 XRCC4 XRCC5 XRCC6
XRN1 XRRA1 XTBD1 XXYLT1 XYLB XYLT2 YAE1 YAF2 YAP1 YARS1 YARS2 YBEY YBX1 YBX2 YBX3 YDJC YEATS4 YES1 YIF1A YIF1B YIPF1 YIPF2 YIPF3 YIPF5 YIPF6
YJU2 YJU2B YKT6 YLPM1 YME1L1 YOD1 YPEL1 YPEL2 YPEL3 YPEL5 YRDC YTHDC1 YTHDC2 YTHDF1 YTHDF2 YTHDF3 YWHAB YWHAE YWHAG YWHAH YWHAQ YWHAZ YY1 YY1AP1 ZAR1L
ZBBX ZBED1 ZBED11 ZBED3 ZBED4 ZBED5 ZBED6 ZBED8 ZBED8L ZBTB1 ZBTB10 ZBTB11 ZBTB12 ZBTB14 ZBTB17 ZBTB18 ZBTB20 ZBTB21 ZBTB22 ZBTB24 ZBTB25 ZBTB26 ZBTB3 ZBTB32 ZBTB33
ZBTB34 ZBTB35 ZBTB37 ZBTB39 ZBTB4 ZBTB40 ZBTB41 ZBTB42 ZBTB43 ZBTB44 ZBTB45 ZBTB46 ZBTB47 ZBTB48 ZBTB5 ZBTB6 ZBTB7A ZBTB7B ZBTB7C ZBTB8B ZBTB9 ZC2HC1A ZC2HC1C ZC3H10 ZC3H11A
ZC3H12A ZC3H12C ZC3H13 ZC3H14 ZC3H15 ZC3H18 ZC3H3 ZC3H4 ZC3H6 ZC3H7A ZC3H7B ZC3H8 ZC3HAV1 ZC3HC1 ZC4H2 ZCCHC10 ZCCHC17 ZCCHC2 ZCCHC24 ZCCHC4 ZCCHC7 ZCCHC8 ZCCHC9 ZCRB1 ZCWPW1
ZCWPW2 ZDHHC1 ZDHHC12 ZDHHC13 ZDHHC14 ZDHHC16 ZDHHC17 ZDHHC18 ZDHHC2 ZDHHC20 ZDHHC21 ZDHHC24 ZDHHC4 ZDHHC5 ZDHHC6 ZDHHC7 ZDHHC8 ZEB1 ZEB2 ZER1 ZFAND2A ZFAND2B ZFAND3 ZFAND4 ZFAND5
ZFAND6 ZFAT ZFC3H1 ZFHX2 ZFP1 ZFP2 ZFP28 ZFP3 ZFP36 ZFP36L1 ZFP36L2 ZFP62 ZFP69 ZFP69B ZFP90 ZFP91 ZFP91-CNTF ZFPL1 ZFPM1 ZFPM2 ZFR ZFTA ZFTRAF1 ZFX ZFYVE1
ZFYVE16 ZFYVE19 ZFYVE21 ZFYVE26 ZFYVE27 ZFYVE28 ZFYVE9 ZGPAT ZGRF1 ZHX1 ZHX1-C8orf76 ZIC2 ZIC4 ZIK1 ZKSCAN1 ZKSCAN2 ZKSCAN3 ZKSCAN4 ZKSCAN5 ZKSCAN8 ZMAT1 ZMAT2 ZMAT5 ZMIZ1 ZMIZ2
ZMPSTE24 ZMYM1 ZMYM2 ZMYM4 ZMYM5 ZMYM6 ZMYND10 ZMYND12 ZMYND19 ZMYND8 ZNF10 ZNF101 ZNF106 ZNF107 ZNF112 ZNF117 ZNF12 ZNF134 ZNF136 ZNF138 ZNF140 ZNF141 ZNF142 ZNF143 ZNF146
ZNF148 ZNF16 ZNF160 ZNF165 ZNF169 ZNF17 ZNF174 ZNF175 ZNF177 ZNF18 ZNF180 ZNF181 ZNF184 ZNF185 ZNF189 ZNF19 ZNF195 ZNF197 ZNF2 ZNF200 ZNF202 ZNF205 ZNF207 ZNF212 ZNF213
ZNF214 ZNF215 ZNF217 ZNF219 ZNF221 ZNF222 ZNF223 ZNF224 ZNF227 ZNF229 ZNF23 ZNF232 ZNF239 ZNF248 ZNF25 ZNF250 ZNF253 ZNF254 ZNF256 ZNF26 ZNF260 ZNF263 ZNF266 ZNF267 ZNF268
ZNF273 ZNF274 ZNF276 ZNF277 ZNF280A ZNF280B ZNF280C ZNF280D ZNF282 ZNF283 ZNF284 ZNF285 ZNF287 ZNF292 ZNF296 ZNF3 ZNF30 ZNF300 ZNF302 ZNF304 ZNF311 ZNF316 ZNF317 ZNF318 ZNF319
ZNF32 ZNF321P ZNF324 ZNF324B ZNF326 ZNF329 ZNF331 ZNF333 ZNF335 ZNF337 ZNF33A ZNF33B ZNF34 ZNF341 ZNF343 ZNF345 ZNF346 ZNF35 ZNF354A ZNF354B ZNF354C ZNF358 ZNF365 ZNF367 ZNF37A
ZNF384 ZNF385A ZNF385B ZNF391 ZNF394 ZNF395 ZNF397 ZNF398 ZNF404 ZNF408 ZNF41 ZNF410 ZNF414 ZNF416 ZNF417 ZNF418 ZNF419 ZNF420 ZNF423 ZNF425 ZNF426 ZNF428 ZNF43 ZNF431 ZNF432
ZNF438 ZNF44 ZNF440 ZNF441 ZNF442 ZNF443 ZNF444 ZNF445 ZNF449 ZNF45 ZNF451 ZNF454 ZNF460 ZNF461 ZNF467 ZNF470 ZNF473 ZNF48 ZNF483 ZNF484 ZNF487 ZNF488 ZNF490 ZNF491 ZNF493
ZNF496 ZNF497 ZNF500 ZNF501 ZNF502 ZNF503 ZNF506 ZNF507 ZNF510 ZNF511 ZNF511-PRAP1 ZNF512 ZNF513 ZNF514 ZNF517 ZNF518A ZNF518B ZNF521 ZNF524 ZNF526 ZNF529 ZNF530 ZNF536 ZNF543 ZNF544
ZNF546 ZNF547 ZNF548 ZNF549 ZNF550 ZNF551 ZNF554 ZNF555 ZNF557 ZNF558 ZNF559 ZNF560 ZNF561 ZNF562 ZNF564 ZNF566 ZNF567 ZNF568 ZNF569 ZNF57 ZNF570 ZNF571 ZNF572 ZNF573 ZNF574
ZNF575 ZNF576 ZNF577 ZNF578 ZNF579 ZNF580 ZNF581 ZNF582 ZNF583 ZNF584 ZNF585A ZNF585B ZNF586 ZNF587 ZNF587B ZNF589 ZNF592 ZNF593 ZNF594 ZNF596 ZNF598 ZNF600 ZNF605 ZNF607 ZNF608
ZNF609 ZNF610 ZNF611 ZNF614 ZNF615 ZNF616 ZNF619 ZNF621 ZNF622 ZNF623 ZNF624 ZNF625 ZNF625-ZNF20 ZNF627 ZNF628 ZNF629 ZNF638 ZNF639 ZNF644 ZNF646 ZNF649 ZNF652 ZNF653 ZNF655 ZNF658
ZNF66 ZNF664 ZNF665 ZNF667 ZNF668 ZNF669 ZNF670 ZNF670-ZNF695 ZNF672 ZNF675 ZNF680 ZNF681 ZNF682 ZNF687 ZNF688 ZNF689 ZNF69 ZNF691 ZNF692 ZNF695 ZNF696 ZNF697 ZNF699 ZNF7 ZNF70
ZNF700 ZNF701 ZNF703 ZNF706 ZNF707 ZNF708 ZNF709 ZNF71 ZNF710 ZNF713 ZNF714 ZNF717 ZNF718 ZNF721 ZNF724 ZNF726 ZNF730 ZNF732 ZNF736 ZNF737 ZNF738 ZNF74 ZNF740 ZNF746 ZNF749
ZNF75A ZNF75D ZNF76 ZNF764 ZNF765 ZNF766 ZNF768 ZNF77 ZNF770 ZNF771 ZNF772 ZNF773 ZNF775 ZNF776 ZNF778 ZNF780A ZNF782 ZNF783 ZNF784 ZNF785 ZNF786 ZNF787 ZNF788P ZNF789 ZNF79
ZNF790 ZNF791 ZNF792 ZNF799 ZNF8 ZNF800 ZNF805 ZNF808 ZNF816 ZNF821 ZNF823 ZNF827 ZNF83 ZNF830 ZNF836 ZNF837 ZNF839 ZNF84 ZNF841 ZNF843 ZNF844 ZNF845 ZNF846 ZNF850 ZNF852
ZNF860 ZNF862 ZNF865 ZNF875 ZNF878 ZNF879 ZNF891 ZNF92 ZNF93 ZNFX1 ZNHIT1 ZNHIT2 ZNHIT3 ZNHIT6 ZNRD2 ZNRF1 ZNRF2 ZNRF3 ZP3 ZPBP2 ZPR1 ZRANB2 ZRANB3 ZSCAN10 ZSCAN12
ZSCAN2 ZSCAN20 ZSCAN21 ZSCAN22 ZSCAN25 ZSCAN26 ZSCAN29 ZSCAN30 ZSCAN31 ZSCAN32 ZSCAN5A ZSCAN9 ZSWIM1 ZSWIM2 ZSWIM6 ZSWIM7 ZSWIM8 ZSWIM9 ZUP1 ZW10 ZWILCH ZWINT ZXDC ZYG11A ZYG11B
ZYX ZZEF1 ZZZ3
